# GO0015840 urea transport

Organism: Mus musculus
Source: miEAA, miRWalk GO mature

microRNAs (1):
mmu-miR-340-5p
